Phenotype: preural vertebra
Species: Danio rerio
Database: ZFIN single-gene phenotypes, by affected structure or process
Description: Vertebra which are the three most posterior vertebra supporting the caudal fin.
Identifier: ZFA:0000734
Synonyms: caudal fin vertebra; specialized centra/vertebrae
Parent terms: is a caudal vertebra; part of caudal fin skeleton
Child terms with annotated genes: preural 1 vertebra (2)
Aspect: zebrafish anatomy

Genes whose perturbation gives this phenotype (2):
- b3galt6 (beta-1,3-galactosyltransferase 6): (fused with preural vertebra) b3galt6<cmg20/cmg20> ZDB-PUB-201229-37
- gja1b (gap junction protein alpha 1b): (decreased length) gja1b<tl28d/+> ZDB-PUB-160430-1

Further genes annotated to more specific terms (2):
plod2, gdf5
